Organism: Danio rerio
Source: Gene Ontology annotations
Aspect: biological process
Evidence codes: IBA biological aspect of ancestor; IEA electronic annotation; ISS sequence or structural similarity

Genes annotated directly (5):
- elovl2: involved in, IEA
- elovl7a: involved in, IEA
- elovl6: involved in, IEA; ISS; IBA
- elovl1b: involved in, IEA; IBA
- elovl8b: involved in, IBA

GO term: fatty acid elongation, saturated fatty acid
Elongation of a saturated fatty acid chain.
Identifier: GO:0019367
Parent terms: is a fatty acid elongation
